Organism: Drosophila melanogaster
Source: FlyBase phenotype annotations (phenotypic class, or the anatomical structure affected)

Genes whose perturbation gives this phenotype (1):
- cmb (combover): cmb<KO> (male limited) PMID:31391193

Phenotype: cytoplasm
